# SELINEXOR

Organism: Homo sapiens
Source: DGIdb

Targets (4):
- FLT3 (fms related receptor tyrosine kinase 3): CIViC, JAX-CKB
- TET2 (tet methylcytosine dioxygenase 2): JAX-CKB
- TP53 (tumor protein p53): JAX-CKB
- XPO1 (exportin 1): inhibitor; ChEMBL, GuideToPharmacology, TTD
